medulla non-directional M6 local neuron 6
Drosophila melanogaster, Alliance of Genome Resources curated wild-type expression

Non-directional local neuron that is restricted to layer 6 of the medulla. Its soma is in the ventral region of the lateral cell body rind. This neuron arborizes in the dorsalmost region of the M6 layer, covering around 102 columns.

Identifier: FBbt:00111073
Synonyms: nondirectional M6-LN6
Parent terms: is a medulla non-directional M6 local neuron

Genes expressed here (1):
- ChAT (Choline acetyltransferase): (adult stage, in situ reporter) PMID:24782245
